WIZ (WIZ zinc finger)
Homo sapiens, TFLink, small- and large-scale evidence

Targets (15):
CASKIN2, GTPBP10, FLCN, LCP1, PPP2R5C, PRKCH, ZSWIM1, DIP2C, ILK, SENP5, PPIP5K2, G6PC1, CWH43, TBC1D9B, ROCK1
